Transcription factor: ZNF223 (zinc finger protein 223)
Species: Homo sapiens
Database: ChEA3 tissue library, muscle
Content: genes co-expressed with the factor in samples of this tissue

Co-expressed genes (300):
TCEAL8, KIAA1586, C14orf119, COMMD2, ANKRD49, ZNF155, BBS12, TXNDC9, PDCD10, ZNF35, TMEM267, NAT1, ARFIP1, ARL3, ARL13B, CETN2, IFT74, TMCO1, PDCL, HYLS1, ZBED11, C8orf48, ZSCAN16, ANKRA2, LCA5,
GTF2H1, MAGOHB, CENPS, MED31, POLR2K, TMA16, C1GALT1C1, JKAMP, PPIL4, OSTC, ORMDL2, DYNLT3, RPS27L, DYNLL1, IFT25, YAE1, TMEM14A, SARNP, CEP15, PDZD11, EAPP, SAMD15, NME5, OSCP1, FRG1,
METTL4, RBBP9, RAB11A, TVP23B, SRP54, CTC-359D24.3, CASP6, CETN3, B9D1, IFT43, C5orf15, MEA1, RARS2, MSL3B, TAF9, SNRPB2, CHMP5, ZUP1, SRP19, DCAF13, SDF2, SPA17, MBIP, SCFD1, HPF1,
SNX6, DYNLT2B, GTF2B, VPS4B, MED19, MESD, UBLCP1, TCEAL9, DERL2, TTC9C, CISD2, RBMX2, LEO1, LDAH, TIMM10B, RBM7, TMEM167A, EXTL2, ZNF613, DCTN6, HNMT, RFC1, C2orf76, TAF1B, ASTE1,
PSMD10, SUB1, NUDT5, GSKIP, SF3B6, DPCD, FBXO8, TAX1BP1, RPP30, CFAP300, HSF2BP, LSM1, SDAD1, COMMD8, ATG3, SEC61G, POGLUT1, EIF5A2, DNAJC8, UFM1, DEMA1, SREK1IP1, OST4, ALG8, CCNC,
PLRG1, ARB2A, PSMG2, ZNF226, COQ10B, ARPC5, VEPH1, DTD2, MRPS14, UNC50, SUMO1, BNIP3L, RPL17, TMEM179B, LZTFL1, ZNF112, FRG1CP, SEC61B, TMEM126B, BCL10, POC5, RWDD2A, ZNF582, GNPDA2, NSUN3,
TASP1, POP5, ARL4A, SPAG16, PFDN4, EEF1E1, SAXO6, TMED10, NIPSNAP3A, POLR2G, ATP6V0E1, ZNF165, SEC11A, MAGEH1, PIBF1, TMEM17, OSTF1, ALG5, TBPL1, TBCA, DYRK4, ORC5, TOPORS, GPATCH11, DNAJC25-GNG10,
MPHOSPH6, DAD1, TRIQK, TMOD3, TXN, ARL6, PWP1, RAMAC, CMKLR2, C11orf58, ERCC8, TXNDC12, TXNDC17, ERH, RABIF, COX7A2L, ZSCAN32, NOL7, FUNDC1, RDH11, ARFGAP3, FANK1, POLR2H, GLOD4, DUSP11,
MRPS21, RBX1, ETAA1, NIFK, IFT52, CEP162, ANKRD42, SERF2, VIPAS39, VPS41, CFAP20, FAM229B, SLC25A14, YIPF5, MAP9, RPL26L1, ARLN, RPS3AP12, RSU1, TRMT112, C4orf33, C5orf46, CDC123, PIGK, CFAP36,
EIF3M, PSENEN, ZNG1E, KRCC1, FAF2, TTC8, NECAP1, PPIL3, TMSB4X, ARL1, METTL18, CD58, RBIS, ZNF222, SHOC2, AGA, LEPROT, SLC35A1, NBDY, ZNF830, CCDC82, BTBD10, XRN2, ZC2HC1A, HAUS1,
TCEAL4, ACTL6A, CPSF3, BET1, YPEL5, NDUFC2-KCTD14, HPS5, JRKL, NUCB2, RNF181, SUMO2, NMI, AZI2, SUGCT, NEDD8, PIH1D2, ABRACL, WASHC3, SSBP1, ZNF610, BBS7, CKLF, PRIMPOL, MCTS1, RARS1,
COX6A1, TXNP6, ATG12, RTRAF, DNAJB14, ORMDL1, SLC35B3, RBM34, MIER1, COA4, RPL23AP7, FKBP7, STT3A, METTL14, RAB2B, MYL12B, AKR1A1, CNIH1, TAF12, ATPSCKMT, SLC39A9, SSR1, ZNF597, RAB9A, ZNF184
